Organism: Homo sapiens
Source: miEAA, MNDR precursor

microRNAs (404):
hsa-let-7d hsa-let-7e hsa-let-7g hsa-let-7i hsa-mir-100 hsa-mir-106a hsa-mir-106b hsa-mir-107 hsa-mir-10a hsa-mir-10b hsa-mir-1179 hsa-mir-1180 hsa-mir-1181 hsa-mir-1183 hsa-mir-1202 hsa-mir-1207 hsa-mir-122 hsa-mir-1224 hsa-mir-1227 hsa-mir-1228 hsa-mir-1229 hsa-mir-1231 hsa-mir-1234 hsa-mir-1236 hsa-mir-1245a
hsa-mir-1245b hsa-mir-1246 hsa-mir-1247 hsa-mir-1249 hsa-mir-1256 hsa-mir-1258 hsa-mir-125a hsa-mir-126 hsa-mir-1260a hsa-mir-1266 hsa-mir-127 hsa-mir-1271 hsa-mir-1273c hsa-mir-1275 hsa-mir-1286 hsa-mir-1287 hsa-mir-1290 hsa-mir-1293 hsa-mir-1296 hsa-mir-1297 hsa-mir-1299 hsa-mir-1301 hsa-mir-1303 hsa-mir-1305 hsa-mir-130a
hsa-mir-130b hsa-mir-132 hsa-mir-1322 hsa-mir-1323 hsa-mir-134 hsa-mir-135b hsa-mir-136 hsa-mir-137 hsa-mir-139 hsa-mir-140 hsa-mir-141 hsa-mir-142 hsa-mir-143 hsa-mir-144 hsa-mir-145 hsa-mir-1469 hsa-mir-146b hsa-mir-1471 hsa-mir-147a hsa-mir-147b hsa-mir-148a hsa-mir-149 hsa-mir-150 hsa-mir-151a hsa-mir-151b
hsa-mir-152 hsa-mir-154 hsa-mir-15a hsa-mir-15b hsa-mir-17 hsa-mir-181c hsa-mir-181d hsa-mir-182 hsa-mir-1827 hsa-mir-183 hsa-mir-184 hsa-mir-185 hsa-mir-186 hsa-mir-187 hsa-mir-188 hsa-mir-18a hsa-mir-18b hsa-mir-1909 hsa-mir-190a hsa-mir-190b hsa-mir-191 hsa-mir-1915 hsa-mir-192 hsa-mir-193a hsa-mir-193b
hsa-mir-195 hsa-mir-196b hsa-mir-197 hsa-mir-198 hsa-mir-199b hsa-mir-19a hsa-mir-200c hsa-mir-202 hsa-mir-204 hsa-mir-205 hsa-mir-206 hsa-mir-208a hsa-mir-208b hsa-mir-20a hsa-mir-20b hsa-mir-210 hsa-mir-211 hsa-mir-2110 hsa-mir-212 hsa-mir-214 hsa-mir-215 hsa-mir-216a hsa-mir-216b hsa-mir-217 hsa-mir-22
hsa-mir-221 hsa-mir-222 hsa-mir-223 hsa-mir-224 hsa-mir-2355 hsa-mir-23a hsa-mir-23b hsa-mir-25 hsa-mir-26b hsa-mir-27a hsa-mir-27b hsa-mir-28 hsa-mir-2861 hsa-mir-296 hsa-mir-297 hsa-mir-298 hsa-mir-299 hsa-mir-29a hsa-mir-29c hsa-mir-300 hsa-mir-301a hsa-mir-301b hsa-mir-302a hsa-mir-302b hsa-mir-302c
hsa-mir-302d hsa-mir-302e hsa-mir-302f hsa-mir-30a hsa-mir-30b hsa-mir-30d hsa-mir-30e hsa-mir-31 hsa-mir-3148 hsa-mir-3151 hsa-mir-3163 hsa-mir-3186 hsa-mir-3196 hsa-mir-32 hsa-mir-320a hsa-mir-320e hsa-mir-323a hsa-mir-323b hsa-mir-324 hsa-mir-325 hsa-mir-326 hsa-mir-328 hsa-mir-330 hsa-mir-331 hsa-mir-335
hsa-mir-337 hsa-mir-338 hsa-mir-339 hsa-mir-33a hsa-mir-33b hsa-mir-340 hsa-mir-342 hsa-mir-345 hsa-mir-346 hsa-mir-34a hsa-mir-34b hsa-mir-34c hsa-mir-361 hsa-mir-362 hsa-mir-363 hsa-mir-365a hsa-mir-365b hsa-mir-367 hsa-mir-369 hsa-mir-370 hsa-mir-371a hsa-mir-372 hsa-mir-373 hsa-mir-374a hsa-mir-374b
hsa-mir-376b hsa-mir-376c hsa-mir-377 hsa-mir-378a hsa-mir-378b hsa-mir-378c hsa-mir-378e hsa-mir-378f hsa-mir-378g hsa-mir-378h hsa-mir-378i hsa-mir-379 hsa-mir-381 hsa-mir-382 hsa-mir-383 hsa-mir-384 hsa-mir-3940 hsa-mir-409 hsa-mir-410 hsa-mir-411 hsa-mir-421 hsa-mir-422a hsa-mir-423 hsa-mir-424 hsa-mir-425
hsa-mir-4257 hsa-mir-4306 hsa-mir-431 hsa-mir-432 hsa-mir-433 hsa-mir-448 hsa-mir-449a hsa-mir-449b hsa-mir-449c hsa-mir-450b hsa-mir-451a hsa-mir-451b hsa-mir-452 hsa-mir-454 hsa-mir-455 hsa-mir-483 hsa-mir-484 hsa-mir-485 hsa-mir-487a hsa-mir-487b hsa-mir-488 hsa-mir-489 hsa-mir-490 hsa-mir-491 hsa-mir-492
hsa-mir-493 hsa-mir-494 hsa-mir-495 hsa-mir-497 hsa-mir-498 hsa-mir-499a hsa-mir-499b hsa-mir-500a hsa-mir-500b hsa-mir-501 hsa-mir-502 hsa-mir-503 hsa-mir-504 hsa-mir-505 hsa-mir-506 hsa-mir-507 hsa-mir-508 hsa-mir-510 hsa-mir-511 hsa-mir-513b hsa-mir-513c hsa-mir-517a hsa-mir-517c hsa-mir-518b hsa-mir-518c
hsa-mir-518e hsa-mir-518f hsa-mir-519b hsa-mir-519c hsa-mir-519d hsa-mir-519e hsa-mir-520a hsa-mir-520b hsa-mir-520c hsa-mir-520d hsa-mir-520e hsa-mir-520f hsa-mir-520g hsa-mir-520h hsa-mir-522 hsa-mir-523 hsa-mir-524 hsa-mir-525 hsa-mir-526b hsa-mir-527 hsa-mir-532 hsa-mir-539 hsa-mir-542 hsa-mir-544a hsa-mir-544b
hsa-mir-545 hsa-mir-548b hsa-mir-548c hsa-mir-551a hsa-mir-552 hsa-mir-557 hsa-mir-561 hsa-mir-564 hsa-mir-567 hsa-mir-569 hsa-mir-570 hsa-mir-571 hsa-mir-572 hsa-mir-574 hsa-mir-575 hsa-mir-577 hsa-mir-582 hsa-mir-583 hsa-mir-584 hsa-mir-589 hsa-mir-590 hsa-mir-591 hsa-mir-592 hsa-mir-593 hsa-mir-595
hsa-mir-596 hsa-mir-598 hsa-mir-599 hsa-mir-600 hsa-mir-601 hsa-mir-602 hsa-mir-603 hsa-mir-605 hsa-mir-608 hsa-mir-610 hsa-mir-611 hsa-mir-612 hsa-mir-614 hsa-mir-615 hsa-mir-616 hsa-mir-617 hsa-mir-619 hsa-mir-621 hsa-mir-622 hsa-mir-624 hsa-mir-625 hsa-mir-627 hsa-mir-628 hsa-mir-629 hsa-mir-630
hsa-mir-632 hsa-mir-633 hsa-mir-635 hsa-mir-636 hsa-mir-637 hsa-mir-638 hsa-mir-640 hsa-mir-641 hsa-mir-642a hsa-mir-642b hsa-mir-646 hsa-mir-647 hsa-mir-648 hsa-mir-650 hsa-mir-652 hsa-mir-654 hsa-mir-655 hsa-mir-657 hsa-mir-658 hsa-mir-659 hsa-mir-660 hsa-mir-661 hsa-mir-662 hsa-mir-663a hsa-mir-663b
hsa-mir-668 hsa-mir-671 hsa-mir-675 hsa-mir-708 hsa-mir-711 hsa-mir-718 hsa-mir-744 hsa-mir-758 hsa-mir-760 hsa-mir-765 hsa-mir-766 hsa-mir-767 hsa-mir-769 hsa-mir-873 hsa-mir-874 hsa-mir-885 hsa-mir-922 hsa-mir-92b hsa-mir-93 hsa-mir-933 hsa-mir-935 hsa-mir-938 hsa-mir-942 hsa-mir-944 hsa-mir-95
hsa-mir-96 hsa-mir-98 hsa-mir-99a hsa-mir-99b

microRNA set: Glomerulonephritis iga
